Suprabasalepd, Skin
Mus musculus, singleCellBase

Papers: The aging skin microenvironment dictates stem cell behavior
Tissue: Skin

Markers, PMID 32094197 (7):
- Krtdap (keratinocyte differentiation associated protein)
- Mt4 (metallothionein 4)
- Grhl1 (grainyhead like transcription factor 1)
- Krt77 (keratin 77)
- Calm4 (calmodulin 4)
- Krt1 (keratin 1)
- Krt10 (keratin 10)
